CXCR3 chemokine receptor binding
Canis lupus familiaris, Gene Ontology annotations

Binding to a CXCR3 chemokine receptor.

Identifier: GO:0048248
Parent terms: is a CXCR chemokine receptor binding
Aspect: molecular function
Evidence codes: IEA electronic annotation; ISS sequence or structural similarity

Genes annotated directly (3):
- CXCL10 (C-X-C motif chemokine ligand 10): enables, ISS; IEA
- CXCL13 (C-X-C motif chemokine ligand 13): enables, IEA
- CXCL11 (C-X-C motif chemokine ligand 11): enables, IEA
